# Adaptive Immune System

Organism: Homo sapiens
Source: Harmonizome dataset Reactome Pathways 2014
Set type: pathway

Genes (648):
CD80, MAP3K14, SPSB1, RAF1, HLA-A, NCK1, CD28, NFKBIE, PPP2R5A, PPP2R1B, AP1S2, RNF123, CDC20, NCF4, FGF17, FOXO3, BLMH, KIR3DL2, CD86, FOXO1, TRAC, DCTN1, LGMN, CHUK, FYB1,
PLCG2, PSMC1, TNFRSF14, PSME2, KIF5B, UBA52, SEC24B, IGKC, PSMB3, TRIM32, KIR2DL1, UBR2, WWP1, CUL5, ITGB1, PDPK1, RPS6KB2, RBX1, FBXO27, RAPGEF3, PIK3AP1, PSMA4, CD8A, IGKV4-1, ASB14,
DCAF1, VHL, DYNC1LI2, PSMA3, PSMD2, SEC61G, ASB8, KIF2A, ICOSLG, SPTBN2, SYK, GSK3B, IGLV3-27, CYBA, PDIA3, RAC1, PAK1, AP2M1, PSMD3, MIR26A2, ZAP70, PPP2R5C, CD34, ERBB3, IKBKG,
AKT3, PIK3R2, ASB1, SEC61A1, RBCK1, UBE2A, PSMF1, CD3E, KIF4B, HLA-DQA2, LNPEP, KIF4A, UBE2V1, CDC42, AP1M1, UBE2O, ICAM4, MAP3K7, UBE2K, FBXO2, PPP2R5D, CBL, TSC2, RNF25, DCTN6,
PDGFRB, FCGR3A, ITPR3, CD40, PPP2CB, CYBB, ANAPC2, IGLV10-54, RAP1A, CD3G, CDC26, PDGFA, ITGA4, ERAP2, EGF, CD200, IGHD, KITLG, GAN, FBXW11, IGKV1-5, JAML, ZBTB16, IGLV1-36, SEC24C,
ERBB4, INPP5D, NRG3, IGLC7, ASB7, IGLV2-33, RNF41, PSMC3, KIF20A, IGLV4-60, PSMB1, NRAS, UBE3C, IGLV7-43, KIFAP3, ASB3, KIR2DL3, AGO1, HLA-DPB1, ITGB5, ELOB, TAP2, KIF2B, ASB18, CTSS,
ITGB2, KL, SELL, UBE2H, FGF2, FBXO4, KLC2, AP1M2, CTSE, IGLV5-37, UBE2E3, RELA, BLNK, RAET1E, BTK, PSMD13, B2M, HECTD3, NFKBIB, PIK3CA, BTLA, NCF2, MRC2, CTSC, CDKN1A,
HSPA5, FBXO44, THEM4, FGF4, ANAPC1, PSMD12, UBE3A, IGLV2-18, UBA3, CDC34, ASB17, UBE2D1, DCTN4, PDGFRA, DYNC1I2, WSB1, HLA-DQB1, CLTC, CTSF, ITGAV, RAPGEF4, DTX3L, ANAPC10, KLHL13, LAT,
IGLV4-69, YWHAZ, FGF20, MLST8, MDM2, ASB16, GLYCAM1, CTSV, FCGR2B, BAD, SEC24A, MTOR, CDH1, UBE2L6, DET1, FGFR4, EREG, IGLV1-44, KIF15, IGLC1, AKT2, KIF5C, KIF18A, MAP3K8, DNM2,
IFI30, PSMB2, DYNLL2, IGLV1-40, LILRB4, ASB2, FRS2, SMURF2, IKBKB, ATG7, PSMC6, HLA-F, CD274, WAS, FCGR1BP, KIF26A, GSK3A, FGF6, UBE2D4, IRS2, PSMA1, PRKACB, IGLV5-45, LRRC41, AP1S3,
UBA1, SOS1, SRMS, TRPC1, AKT1, HLA-DMA, PSMA7, KIF5A, PTPRC, PSMD10, HLA-DQA1, TRIM63, DYNLL1, ACTR1B, RNF34, PSMB10, ASB13, LILRB3, MICA, CD8B, FGF22, IGLV3-12, TAB2, CD160, UBE2B,
MADCAM1, FBXO17, CDC27, PPP2R1A, ASB9, NFKB1, FGF19, UBE4A, RILP, HLA-DOB, KLB, PJA1, RNF220, ACTR1A, RAP1GAP2, TAP1, UBA7, TNRC6B, AGO4, FGF16, KLC1, FGF18, UBE2D2, AGO3, PSMD5,
TRBV12-3, IGLV3-25, CD3D, CDC16, PJA2, SKP1, KIF2C, RNF138, CD79B, UBE2L3, AGO2, KLRC1, PSMA2, PSMD6, ARIH2, IGLV8-61, SKP2, CALM1, UBE2W, PSMB5, UBE2C, CTSL, CD207, HUWE1, FGF23,
ICAM2, HCST, TRIM21, FGFR3, SHC1, UBE2G2, IGLC3, LYN, ICAM1, ULBP3, PSME3, ASB15, ANAPC7, GRB2, PDGFB, TRBC1, RNF111, UBE2S, FGF9, SRC, RAB7A, IGLC6, KLC3, HERC2, LRSAM1,
RCHY1, FGF8, UBE2E2, CASP9, CTSH, FYN, DYNC1I1, PSMA6, PIK3R1, CUL1, RIPK2, CALR, PIK3CD, CTSK, KIR2DL4, PRKACG, RAP1GAP, TRIP12, LILRB1, KLRG1, HLA-B, SIPA1, RASGRP1, AP2A1, ITCH,
ASB12, SEC13, MICB, SPSB4, TRIB3, PRKG1, RICTOR, HLA-DPA1, HLA-DQB2, SEC61B, MALT1, BTC, DCTN3, SMURF1, PRKCB, CD74, SEC31A, FBXW7, ITPR2, PSMB8, CD200R1, TRIM36, RPS27A, ERAP1, LILRB2,
CD226, KIF11, HBEGF, CENPE, KIR2DS2, TNRC6C, CD36, MGRN1, UBE2N, AP1S1, LILRA1, CXADR, FCGR1A, BTRC, ORAI1, PRKCQ, PSMA8, C3, IGHM, TNRC6A, UBE2U, NEDD4, PHLPP1, NECTIN2, PSMC5,
LRR1, UBC, NFKBIA, UBE2Z, CSK, PDCD1LG2, PSMD14, CARD11, IRS1, KIR3DL1, PSMC4, SAR1B, LCK, UBE2Q2, GAB1, UBR4, KRAS, PPP2R5E, YWHAB, KLHL20, HLA-C, CLTA, HLA-DMB, KLHL9, UBB,
DCTN2, MOV10, HLA-DRB4, YES1, TRIM37, HLA-G, PVR, TRIM11, CDKN1B, RNF144B, TRAT1, CREB1, KLC4, PAK2, UBE2M, DNM1, KLRD1, PSMD7, UBE2D3, PIK3R3, SOCS3, EVL, FGF5, AKT1S1, ITK,
ENAH, FBXW8, IGLV3-16, KLHL21, BLK, KIF23, NPEPPS, FGF1, FBXO3, VAV1, PPP2CA, ELOC, PSMB6, ASB11, CD96, ANAPC4, DYNC2LI1, IGHV7-81, STUB1, RNF6, PAK3, ASB4, CTSO, PSMD1, DYNC2H1,
TPP2, REL, SEC24D, IGLC2, KIT, RNF182, VCAM1, CD4, IGLV2-23, FGFR1, CTSD, PSMD8, UBE2E1, CTLA4, PLCG1, FGF3, PSMB9, SEC61A2, DCTN5, PHLPP2, KIF3C, KEAP1, ASB5, ASB10, NR4A1,
LILRB5, HLA-DRB1, ITGB7, PSMB7, ICOS, RNF19B, HRAS, CDC23, EGFR, UBR1, PTPN6, ASB6, AP2A2, FBXO6, ULBP1, FGFR2, NRG1, CBLB, ERBB2, UBE2J2, MKRN1, UBA6, ICAM3, SH3KBP1, BCL10,
NRG4, UBE3B, RASGRP2, ARF1, DYNC1H1, PSMC2, ITGAL, IGLV3-22, TAPBP, UBE2F, PPP2R5B, UBE2Q1, STIM1, DAPP1, CD40LG, SPSB2, SH3GL2, ANAPC13, RAP1B, VASP, CUL2, HLA-E, PSMB11, IGLV4-3, KLRK1,
HLA-DRB3, PTEN, MAPKAP1, PIK3CB, CANX, MRC1, CD79A, DZIP3, CD81, FOXO4, NCF1, IFITM1, SOCS1, TRIM9, KIR2DS1, PSMD11, CTSA, KIF3A, PDCD1, GRAP2, PSMD9, RACGAP1, CRTAM, ITPR1, CD247,
PAG1, IGLV2-11, RASGRP3, PSME4, UBE2V2, CUL7, UBE2R2, KIF22, CUL3, OSBPL1A, LCP2, RNF4, FGF10, UBE2G1, CTSB, PTPN11, IGLV11-55, NRG2, FGF7, SEC23A, FZR1, AP1G1, PSME1, HLA-DRB5, ANAPC5,
HLA-DRA, AP2B1, IGLV7-46, MIR26A1, UBOX5, UBE2J1, PSMA5, AP2S1, DNM3, AP1B1, PRKACA, TYROBP, KIF3B, TRAF6, PSMD4, ANAPC11, CD19, KIR2DL2, PRKN, UBA5, PSMB4, HLA-DOA, NEDD4L

Link: http://www.reactome.org/PathwayBrowser/#/R-HSA-1280218
